# negative regulation of cell adhesion molecule production (GO:0060354)

Organism: Homo sapiens
Source: miEAA, GO Annotations indirect mature

microRNAs (101):
- hsa-let-7a-5p
- hsa-let-7b-5p
- hsa-let-7c-5p
- hsa-let-7d-5p
- hsa-let-7e-5p
- hsa-let-7f-5p
- hsa-let-7g-5p
- hsa-let-7i-5p
- hsa-miR-1-3p
- hsa-miR-100-3p
- hsa-miR-101-3p
- hsa-miR-106a-5p
- hsa-miR-10b-5p
- hsa-miR-1208
- hsa-miR-124-3p
- hsa-miR-1277-3p
- hsa-miR-1289
- hsa-miR-129-5p
- hsa-miR-1294
- hsa-miR-1305
- hsa-miR-135a-5p
- hsa-miR-135b-5p
- hsa-miR-139-5p
- hsa-miR-144-3p
- hsa-miR-146a-5p
- hsa-miR-155-5p
- hsa-miR-181a-5p
- hsa-miR-181c-5p
- hsa-miR-181d-3p
- hsa-miR-18a-3p
- hsa-miR-200b-3p
- hsa-miR-200c-3p
- hsa-miR-202-3p
- hsa-miR-203a-3p
- hsa-miR-204-5p
- hsa-miR-211-5p
- hsa-miR-23a-3p
- hsa-miR-23b-3p
- hsa-miR-24-3p
- hsa-miR-27b-3p
- hsa-miR-296-5p
- hsa-miR-302c-3p
- hsa-miR-302d-3p
- hsa-miR-30a-3p
- hsa-miR-30a-5p
- hsa-miR-30b-5p
- hsa-miR-30c-5p
- hsa-miR-30d-5p
- hsa-miR-30e-5p
- hsa-miR-3135b
- hsa-miR-3158-5p
- hsa-miR-3179
- hsa-miR-3198
- hsa-miR-3202
- hsa-miR-326
- hsa-miR-335-3p
- hsa-miR-335-5p
- hsa-miR-34a-5p
- hsa-miR-34b-3p
- hsa-miR-34c-5p
- hsa-miR-363-3p
- hsa-miR-3663-3p
- hsa-miR-410-3p
- hsa-miR-4294
- hsa-miR-4309
- hsa-miR-431-5p
- hsa-miR-4316
- hsa-miR-4426
- hsa-miR-4458
- hsa-miR-449a
- hsa-miR-4500
- hsa-miR-4647
- hsa-miR-4662b
- hsa-miR-4677-3p
- hsa-miR-4740-3p
- hsa-miR-4747-5p
- hsa-miR-4755-5p
- hsa-miR-4793-5p
- hsa-miR-499a-3p
- hsa-miR-499b-3p
- hsa-miR-5006-3p
- hsa-miR-5088-3p
- hsa-miR-515-5p
- hsa-miR-5196-3p
- hsa-miR-5196-5p
- hsa-miR-519d-5p
- hsa-miR-519e-5p
- hsa-miR-520b-3p
- hsa-miR-558
- hsa-miR-5695
- hsa-miR-623
- hsa-miR-627-3p
- hsa-miR-6722-5p
- hsa-miR-6760-3p
- hsa-miR-6761-3p
- hsa-miR-6869-5p
- hsa-miR-9-5p
- hsa-miR-924
- hsa-miR-93-5p
- hsa-miR-935
- hsa-miR-98-5p
